# PRKAB2

Organism: Homo sapiens
Source: Harmonizome dataset Pathway Commons Protein-Protein Interactions
Set type: interacting protein
Association: protein-protein associations from low-throughput or high-throughput protein-protein interaction data
Measurement: association by data aggregation

protein kinase, AMP-activated, beta 2 non-catalytic subunit. The protein encoded by this gene is a regulatory subunit of the AMP-activated protein kinase (AMPK). AMPK is a heterotrimer consisting of an alpha catalytic subunit, and non-catalytic beta and gamma subunits. AMPK is an important energy-sensing enzyme that monitors cellular energy status. In response to cellular metabolic stresses, AMPK is activated, and thus phosphorylates and inactivates acetyl-CoA carboxylase (ACC) and beta-hydroxy beta-methylglutaryl-CoA reductase (HMGCR), key enzymes involved in regulating de novo biosynthesis of fatty acid and cholesterol. This subunit may be a positive regulator of AMPK activity. It is highly expressed in skeletal muscle and thus may have tissue-specific roles. Multiple alternatively spliced transcript variants have been found for this gene. [provided by RefSeq, Jul 2013] (NCBI Entrez Gene Database, 5565)

Genes (719):
YWHAZ, DYNC1H1, PRKDC, GFPT1, RPS21, RAD50, PRDX1, RPS23, SNRPD2, EIF4G1, SERPINB12, KIF11, EZR, SPEG, SNRNP200, HNRNPUL2, LYN, HSPA8, QARS, SLK, PRKACA, EEF2, CASP6, TUBB3, THOC2,
PSMD3, IQGAP1, NEBL, BLZF1, ALB, EIF2AK4, DST, NSUN2, RPL13, CLK1, RPS14, EIF2AK1, HNRNPF, CEP170B, FLG2, IKBKE, KRT73, SNRNP40, NUCLEOLIN, BRD3, RBPMS, HSD17B4, YY1AP1, MLLT1, EPRS1,
KTN1, SYK, FLNB, TASOR2, EIF3B, HIPK1, DDB1, TBC1D1, STK3, HCK, PSMB1, KRT80, AASDHPPT, TADA2A, HSPA9, HNRNPU, PSMD4, DDX20, RBMX, ATP2A2, NAT10, SACK1H, SGPL1, MDFI, HSPH1,
RPS2, CAMKK2, DHX15, RPS6KA1, PSME3, SRP14, TP73, ATF2, SRPK1, RPSA, LSM14A, ASAH1, PSMC5, SPTBN1, TPR, PTBP1, ATP5F1A, PIM1, ARG1, ALYREF, RPL30, HBS1L, RPS20, ITGB4, PTPN18,
PRPF4, PGK1, FDX1, RUVBL2, SF3B3, FXR2, DARS1, PRDM14, AP2B1, MAP3K15, SACK1A, GLRX3, IKZF3, FKBP5, STRAP, MLEC, MRE11, RPL23, PIP4K2C, CSNK1G3, DCTPP1, AZI2, DYNLL1, KRT15, PABPC4,
SNRPB2, PSMC1, CCT4, PARP1, TYK2, COQ8A, TSC2, SMC4, RPS4X, SPTAN1, MELK, TNK1, EIF3G, FER, DICER1, H1-1, TBK1, PUF60, CDK3, EGFR, EEF1G, GOLGB1, ZBTB32, GSK3B, SIK2,
GYG1, KRT16, PRKAA2, SQSTM1, RPL3, GCN1, ATAD3B, ATP5F1C, SFPQ, RPS28, CCT2, DLST, IHO1, CSNK1A1, IGF2BP3, MARS1, YBEY, TP53BP2, UBA52, PPIA, FNIP1, STAU1, SF3A1, CDX4, CCDC33,
HMGB1, STX11, VCP, PDIA4, CAB39L, TGM3, GMPS, SMARCA4, RARS1, PRKAA1, KCTD5, STK4, HNRNPL, SND1, SUB1, ACVR2B, CDK5, MAPK9, EEF1D, HNRNPA2B1, FKBP4, KRT1, ELAVL1, HSPA4, EPHB2,
WDR6, PKMYT1, ATP5F1B, MLXIPL, PSMA2, RPL13A, PRKCA, ACACA, UPF1, DOK2, AURKA, G3BP1, PRKAG3, PLK4, DDX21, IPO7, RPS26, IKZF1, LMNA, MAP2K2, COPE, RIPK2, COPB2, PDHA1, ANXA1,
FLCN, TRIM10, TUBA1C, MYH9, KRT8, EIF3H, EWSR1, PRKCQ, MAP4K2, GAPDH, PRMT1, CSNK2B, DSP, PLK1, TNPO1, GEMIN4, MAP3K2, HSPA5, RPS5, DNAJC10, HSP90AB1, BRAF, MARK4, RPL7A, CAMK2D,
RPS16, DNAJC13, EPHB1, PIGK, PSMA4, APOB, TP53, CASP14, LARP1, ACTB, PSMC3, PSMD12, CREB3L1, WDR26, SRC, PARS2, TCP1, RPL35A, RPTOR, MAPK8, EIF3J, CSNK2A1, PRPF6, SLC25A5, GANAB,
BEND5, UBC, EPM2A, NET1, SPR, KRT7, EXOSC10, SSBP3, PKN2, RPL17, BMPR1A, KRT77, MARK2, FAM120A, FLII, HNRNPM, AP2A1, YES1, PSMD13, STRADA, SF3B2, MAP3K11, STK11, DDOST, PRKAG1,
XRCC6, GYS1, HSPB1, NONO, CSNK1D, HNF4A, LIMK2, MARK1, MAPK14, STIM1, RPS12, RPS3A, PIAS2, COPA, CAVIN1, MAP3K4, KARS1, ADAMTSL4, PSMD1, TMED10, KRT17, GRWD1, RB1CC1, RPL24, TSC1,
TUBB, SH3PXD2A, CDK9, ADK, RPLP0, INPPL1, UBXN11, YWHAQ, ENO1, CLNS1A, TMEM94, AGL, PRKAB1, HSPD1, RPS3, TP63, PYCR3, CSNK1E, DSC1, ARFGEF2, TAF1, XPO1, HNRNPA3, LAMB2, EFTUD2,
HNRNPDL, ALPK3, RHEBL1, RPS18, HNRNPUL1, LARP4B, PSMC4, PDHB, EPHB4, TGFBR1, TMED9, CCT6A, MTA2, PFKP, KRT18, RPL11, SYNCRIP, ULK2, MAST3, DCD, LYZ, ACVR1, SNRPD3, AIMP1, RPS13,
NUMA1, GAK, REL, SNRPA1, HNRNPA1, RIMBP3, ILF3, CDC5L, ULK3, FLNA, MAP3K3, RPL10A, AMOT, MAP3K5, EIF3F, PKN3, RPN2, ULK1, RPS19, STIM2, CAPRIN1, MAP1B, RPS6KA2, FLNC, NAP1L1,
DSG1, RPS27, RPS6KA4, ACOX1, BTK, TAOK1, PSMC6, EEA1, RPL18, NEK9, AP2M1, NPM1, SEC16A, PSMD2, YWHAG, TNK2, PRKCB, LARS1, MEOX2, SMC2, GEMIN5, PTK2, GATAD2B, SUPT16H, MAP4K5,
MAP3K6, RPL7, CHLSN, ADAM28, TEC, PRKAG2, STK33, TUBA4A, IARS1, HSP90AA1, FBXO22, KRT10, IPO9, ACOT8, XRN2, H4C6, RUVBL1, UTRN, KRT13, EPPK1, FYN, AIMP2, PDPK1, PRKCSH, PSMC2,
CCT7, ANP32A, RPS29, MAPK1, RRBP1, AURKB, POLR1C, EIF5B, RACK1, DHX9, HNRNPK, RPL18A, EIF3I, KIT, GRAMD1A, HNRNPAB, RPL19, PA2G4, KPNB1, MTOR, RPL37A, DYNC1LI1, PPP2R1B, DYRK1A, TARS1,
HNRNPC, AGRN, CSK, RPL31, PHB1, CCT3, KRT6A, ATG13, BRD4, PPL, FASN, PTK2B, SF3B1, KRT4, GATA1, OBSL1, MLF2, NIP7, TUBB4B, RPL27, PPARGC1A, RPS9, GNL3, FMR1, ACTL6A,
PDE4A, CDK2, DDIT4L, MATR3, MTREX, CLTC, KRT9, TESK2, ABL2, ANAPC5, RPL15, AAK1, DLAT, S100A8, AHRR, RPL4, KLF15, PIK3CG, HNRNPR, KRT19, HEBP1, CAB39, CKAP4, SNRPE, DDX5,
NLK, CDK1, HNRNPH1, RANBP2, WEE1, SHC1, LGALS3BP, MSH6, CCNT1, RPS6KA6, GSN, GTF2I, RPS8, PSMB4, RPS24, RPS25, NUAK1, PYGM, RPL5, CBR1, CSNK2A2, LZTS2, STK10, DBN1, CAMK1D,
NEK11, DOK1, MYC, MARK3, JAK2, HSP90B1, POLR1A, MAP1LC3A, HRNR, RBBP7, HSPA1B, TMX1, ACVR1B, SERBP1, STK16, CRX, EIF3L, CCNH, CALR, LIMA1, RPL6, MNAT1, PRKD2, SNW1, RPS11,
PKN1, PAK4, PSMD11, RPS7, RPL10, KRT78, SMC1A, GLDC, DAO, CHMP2A, MCM2, TBKBP1, FANCI, HACD3, NSF, KRT2, GPRC5A, MET, DFFA, NOP2, BMP2K, PRPF19, ALDOA, HTATSF1, DYNC1I2,
TANK, TMED2, MAX, EIF3D, TTN, MVP, JUP, PRKCD, ABCD3, AHNAK, ALDH3A2, YBX1, NCK2, FGFR1, RPS6, CAT, FUS, SF3B4, MAGED1, KRT14, HDAC1, RPS6KA3, RPL14, SPRY2, PRPF8,
PABPC1, CALCOCO2, GSK3A, STRADB, STX19, PPP2R2D, PPP5C, FRYL, KLB, COPB1, YWHAE, GRN, TRIM28, DDR1, CDK12, DCK, DYNC1LI2, HDAC6, SRP9, IDS, RPLP1, BCAP31, TNIK, MAPK3, MAPK6,
NQO2, CDK7, HNRNPD, ILF2, EIF3C, KRT6B, SSB, RPL8, JAK1, GET4, ZNF326, CDC37, TP53BP1, ECPAS, RPN1, LIMK1, ADCK1, ACTN4, CSE1L, RPL22, CREB1, RANGAP1, SRRM2, RPL23A, BAIAP2L1,
NTRK1, BANP, GAPVD1, ANAPC7, EIF3E, RPL12, CAMK2B, S100A9, AFF4, ACACB, CAMK2G, IGF2BP1, PSMA7, PFAS, TFG, MYBBP1A, COL8A1, TRAF2, SIK3, TCF4, TNFRSF14, RPS10, ARAF, PKM, YWHAH,
ACOX3, PLEC, PRH2, CAD, MDN1, ANXA2, TAOK3, GOLGA2, MYL6, KRT5, RAN, TUBA1B, SURF4, EIF3A, PSMA6, PPM1A, RPS15A, RPL27A, C2CD5

Link: http://www.ncbi.nlm.nih.gov/gene/5565
